GO term: monoacylglycerol lipase activity
Species: Macaca mulatta
Database: Gene Ontology annotations
Description: Catalysis of the reaction: a monoacylglycerol + H2O = a fatty acid + glycerol + H+.
Identifier: GO:0047372
Parent terms: is a lipase activity; is a carboxylic ester hydrolase activity
Aspect: molecular function
Evidence codes: IBA biological aspect of ancestor; IEA electronic annotation

Genes annotated directly (4):
- ABHD2 (abhydrolase domain containing 2, acylglycerol lipase): enables, IBA; IEA
- MGLL (monoglyceride lipase): enables, IEA; IBA
- ABHD6 (abhydrolase domain containing 6, acylglycerol lipase): enables, IBA; IEA
- ABHD16A (abhydrolase domain containing 16A, phospholipase): enables, IEA; IBA

Genes annotated directly: enables, IEA (6):
ABHD12 DAGLA DAGLB EPHX1 LIPE PNLIPRP2

Genes annotated directly: enables, IBA (4):
- ABHD1 (abhydrolase domain containing 1)
- ABHD16B (abhydrolase domain containing 16B)
- ABHD15 (abhydrolase domain containing 15)
- ABHD3 (abhydrolase domain containing 3, phospholipase)
